HP_ABNORMAL_AUTONOMIC_NERVOUS_SYSTEM_PHYSIOLOGY
Homo sapiens, MSigDB 2026.2.Hs, Human Phenotype Ontology

Abnormal autonomic nervous system physiology. A functional abnormality of the autonomic nervous system. [https://orcid.org/0000-0002-0736-9199]

Exact source: HP:0012332

Members (137):
- AAAS (aladin WD repeat nucleoporin)
- ACBD6 (acyl-CoA binding domain containing 6)
- ACOX1 (acyl-CoA oxidase 1)
- ADH1C (alcohol dehydrogenase 1C (class I), gamma polypeptide)
- ALK (ALK receptor tyrosine kinase)
- ARSA (arylsulfatase A)
- ASCL1 (achaete-scute family bHLH transcription factor 1)
- ATP1A2 (ATPase Na+/K+ transporting subunit alpha 2)
- ATP1A3 (ATPase Na+/K+ transporting subunit alpha 3)
- ATP7A (ATPase copper transporting alpha)
- ATXN2 (ataxin 2)
- ATXN3 (ataxin 3)
- ATXN8OS (ATXN8 opposite strand lncRNA)
- B2M (beta-2-microglobulin)
- BRAT1 (BRCA1 associated ATM activator 1)
- CACNA1A (calcium voltage-gated channel subunit alpha1 A)
- CAV1 (caveolin 1)
- CCT5 (chaperonin containing TCP1 subunit 5)
- CHCHD2 (coiled-coil-helix-coiled-coil-helix domain containing 2)
- CHRNA3 (cholinergic receptor nicotinic alpha 3 subunit)
- CISD2 (CDGSH iron sulfur domain 2)
- COL1A1 (collagen type I alpha 1 chain)
- COL5A1 (collagen type V alpha 1 chain)
- COL5A2 (collagen type V alpha 2 chain)
- COQ2 (coenzyme Q2, polyprenyltransferase)
- CRELD1 (CRELD disulfide isomerase 1)
- CTSA (cathepsin A)
- CYB561 (cytochrome b561)
- CYP11B2 (cytochrome P450 family 11 subfamily B member 2)
- DBH (dopamine beta-hydroxylase)
- DLST (dihydrolipoamide S-succinyltransferase)
- DNAJC13 (DnaJ heat shock protein family (Hsp40) member C13)
- DNAJC6 (DnaJ heat shock protein family (Hsp40) member C6)
- DNMT3A (DNA methyltransferase 3 alpha)
- DST (dystonin)
- ECE1 (endothelin converting enzyme 1)
- EIF4G1 (eukaryotic translation initiation factor 4 gamma 1)
- ELP1 (elongator acetyltransferase complex subunit 1)
- EPAS1 (endothelial PAS domain protein 1)
- ERBB3 (erb-b2 receptor tyrosine kinase 3)
- FBXO7 (F-box protein 7)
- FH (fumarate hydratase)
- FMR1 (fragile X messenger ribonucleoprotein 1)
- GABBR2 (gamma-aminobutyric acid type B receptor subunit 2)
- GBA1 (glucosylceramidase beta 1)
- GBE1 (1,4-alpha-glucan branching enzyme 1)
- GFAP (glial fibrillary acidic protein)
- GIGYF2 (GRB10 interacting GYF protein 2)
- GLA (galactosidase alpha)
- GMPPA (GDP-mannose pyrophosphorylase A)
- GNB2 (G protein subunit beta 2)
- GSN (gelsolin)
- HACE1 (HECT domain and ankyrin repeat containing E3 ubiquitin protein ligase 1)
- HEXB (hexosaminidase subunit beta)
- HTRA2 (HtrA serine peptidase 2)
- IL12A (interleukin 12A)
- IL12RB1 (interleukin 12 receptor subunit beta 1)
- IRF5 (interferon regulatory factor 5)
- KIF1B (kinesin family member 1B)
- LEP (leptin)
- LEPR (leptin receptor)
- LGI1 (leucine rich glioma inactivated 1)
- LIFR (LIF receptor subunit alpha)
- LIN28B (lin-28 RNA binding posttranscriptional regulator B)
- LMNB1 (lamin B1)
- LMO1 (LIM domain only 1)
- LRRK2 (leucine rich repeat kinase 2)
- MAPT (microtubule associated protein tau)
- MAX (MYC associated transcriptional regulator X)
- MDGA2 (MAM domain containing glycosylphosphatidylinositol anchor 2)
- MDH2 (malate dehydrogenase 2)
- MECP2 (methyl-CpG binding protein 2)
- MICAL1 (microtubule associated monooxygenase, calponin and LIM domain containing 1)
- MMEL1 (membrane metalloendopeptidase like 1)
- MT-TL2 (mitochondrially encoded tRNA leucine 2 (CUN))
- MT-TT (mitochondrially encoded tRNA threonine)
- MYCN (MYCN proto-oncogene, bHLH transcription factor)
- NF1 (neurofibromin 1)
- NR4A2 (nuclear receptor subfamily 4 group A member 2)
- NTRK1 (neurotrophic receptor tyrosine kinase 1)
- PARK7 (Parkinsonism associated deglycase)
- PHOX2B (paired like homeobox 2B)
- PINK1 (PTEN induced kinase 1)
- PLA2G6 (phospholipase A2 group VI)
- PODXL (podocalyxin like)
- POLR3A (RNA polymerase III subunit A)
- POU2AF1 (POU class 2 homeobox associating factor 1)
- PPOX (protoporphyrinogen oxidase)
- PRKN (parkin RBR E3 ubiquitin protein ligase)
- PRNP (prion protein (Kanno blood group))
- PSAP (prosaposin)
- RAB3A (RAB3A, member RAS oncogene family)
- RELN (reelin)
- RET (ret proto-oncogene)
- RFC1 (replication factor C subunit 1)
- RHOBTB2 (Rho related BTB domain containing 2)
- RNU2-2 (RNA, U2 small nuclear 2)
- SAA1 (serum amyloid A1)
- SCN11A (sodium voltage-gated channel alpha subunit 11)
- SCN2A (sodium voltage-gated channel alpha subunit 2)
- SCN3A (sodium voltage-gated channel alpha subunit 3)
- SCN9A (sodium voltage-gated channel alpha subunit 9)
- SDHA (succinate dehydrogenase complex flavoprotein subunit A)
- SDHAF2 (succinate dehydrogenase complex assembly factor 2)
- SDHB (succinate dehydrogenase complex iron sulfur subunit B)
- SDHC (succinate dehydrogenase complex subunit C)
- SDHD (succinate dehydrogenase complex subunit D)
- SIM1 (SIM bHLH transcription factor 1)
- SLC18A2 (solute carrier family 18 member A2)
- SLC1A3 (solute carrier family 1 member 3)
- SLC25A11 (solute carrier family 25 member 11)
- SLC2A1 (solute carrier family 2 member 1)
- SLC6A2 (solute carrier family 6 member 2)
- SNCA (synuclein alpha)
- SNCAIP (synuclein alpha interacting protein)
- SOX10 (SRY-box transcription factor 10)
- SPG11 (SPG11 vesicle trafficking associated, spatacsin)
- SPIB (Spi-B transcription factor)
- SYNE1 (spectrin repeat containing nuclear envelope protein 1)
- SYNJ1 (synaptojanin 1)
- TBP (TATA-box binding protein)
- TM2D3 (TM2 domain containing 3)
- TMEM127 (transmembrane protein 127)
- TNFSF15 (TNF superfamily member 15)
- TNPO3 (transportin 3)
- TSPYL1 (TSPY like 1)
- TTR (transthyretin)
- TUBB3 (tubulin beta 3 class III)
- TXN2 (thioredoxin 2)
- UCHL1 (ubiquitin C-terminal hydrolase L1)
- VHL (von Hippel-Lindau tumor suppressor)
- VPS11 (VPS11 core subunit of CORVET and HOPS complexes)
- VPS13A (vacuolar protein sorting 13 homolog A)
- VPS13C (vacuolar protein sorting 13 homolog C)
- VPS35 (VPS35 retromer complex component)
- WDR45 (WD repeat domain 45)
- WFS1 (wolframin ER transmembrane glycoprotein)
